Organism: Homo sapiens
Source: Enrichr library lncHUB lncRNA Co-Expression
Set type: genes whose expression correlates most with the named gene across public RNA-seq samples
Resource: https://amp.pharm.mssm.edu/lnchub/

Genes (100):
- TTLL3 (tubulin tyrosine ligase like 3)
- POM121 (POM121 transmembrane nucleoporin)
- ACIN1 (apoptotic chromatin condensation inducer 1)
- RAD52 (RAD52 DNA repair protein)
- WDR55 (WD repeat domain 55)
- GOLGA6L4 (golgin A6 family like 4)
- CDK5RAP3 (CDK5 regulatory subunit associated protein 3)
- ZNF26 (zinc finger protein 26)
- SFI1 (SFI1 centrin binding protein)
- ZNF337 (zinc finger protein 337)
- TBPL2 (TATA-box binding protein like 2)
- LUC7L3 (LUC7 like 3 pre-mRNA splicing factor)
- CLK2 (CDC like kinase 2)
- C6orf163 (chromosome 6 open reading frame 163)
- DBF4B (DBF4B-CDC7 kinase regulatory subunit)
- FAM193B (family with sequence similarity 193 member B)
- DRICH1 (aspartate rich 1)
- SETD1A (SET domain containing 1A, histone lysine methyltransferase)
- DDX4 (DEAD-box helicase 4)
- WDR27 (WD repeat domain 27)
- TAF1C (TATA-box binding protein associated factor, RNA polymerase I subunit C)
- TBC1D3C (TBC1 domain family member 3C)
- GOLGA6L9 (golgin A6 family like 9)
- GIP (gastric inhibitory polypeptide)
- TEPSIN (TEPSIN adaptor related protein complex 4 accessory protein)
- RNF17 (ring finger protein 17)
- ZNF692 (zinc finger protein 692)
- WASHC1 (WASH complex subunit 1)
- TBC1D3E (TBC1 domain family member 3E)
- ZNF789 (zinc finger protein 789)
- IFT172 (intraflagellar transport 172)
- C2orf92 (chromosome 2 open reading frame 92)
- MKRN1 (makorin ring finger protein 1)
- CDK3 (cyclin dependent kinase 3)
- SAPCD1 (suppressor APC domain containing 1)
- NPIPA8 (nuclear pore complex interacting protein family member A8)
- CENATAC (centrosomal AT-AC splicing factor)
- NPIPA7 (nuclear pore complex interacting protein family member A7)
- POLM (DNA polymerase mu)
- NPIPB3 (nuclear pore complex interacting protein family member B3)
- CEP95 (centrosomal protein 95)
- ZMIZ2 (zinc finger MIZ-type containing 2)
- NPIPA3 (nuclear pore complex interacting protein family member A3)
- NR6A1 (nuclear receptor subfamily 6 group A member 1)
- ZNF335 (zinc finger protein 335)
- NPIPB7 (nuclear pore complex interacting protein family member B7)
- KAT2A (lysine acetyltransferase 2A)
- USP6 (ubiquitin specific peptidase 6)
- AGAP5 (ArfGAP with GTPase domain, ankyrin repeat and PH domain 5)
- NPIPB12 (nuclear pore complex interacting protein family member B12)
- CLASRP (CLK4 associating serine/arginine rich protein)
- CHKB (choline kinase beta)
- NPIPB2 (nuclear pore complex interacting protein family member B2)
- PABPC1L (poly(A) binding protein cytoplasmic 1 like)
- ANHX (anomalous homeobox)
- TBC1D3G (TBC1 domain family member 3G)
- NPIPB8 (nuclear pore complex interacting protein family member B8)
- NPIPB4 (nuclear pore complex interacting protein family member B4)
- CDK11A (cyclin dependent kinase 11A)
- GIGYF1 (GRB10 interacting GYF protein 1)
- NPIPB5 (nuclear pore complex interacting protein family member B5)
- ERVW-1 (endogenous retrovirus group W member 1, envelope)
- TBC1D3L (TBC1 domain family member 3L)
- MSH5 (mutS homolog 5)
- CCNL2 (cyclin L2)
- NPIPB13 (nuclear pore complex interacting protein family, member B13)
- TBC1D3H (TBC1 domain family member 3H)
- LUC7L (LUC7 like)
- PRKRIP1 (PRKR interacting protein 1)
- TBC1D3K (TBC1 domain family member 3K)
- BUD23 (BUD23 rRNA methyltransferase and ribosome maturation factor)
- ZNF783 (zinc finger protein 783)
- AGAP4 (ArfGAP with GTPase domain, ankyrin repeat and PH domain 4)
- RBM6 (RNA binding motif protein 6)
- AGAP6 (ArfGAP with GTPase domain, ankyrin repeat and PH domain 6)
- NPIPB11 (nuclear pore complex interacting protein family member B11)
- L3MBTL1 (L3MBTL histone methyl-lysine binding protein 1)
- NPIPA2 (nuclear pore complex interacting protein family member A2)
- NPIPA5 (nuclear pore complex interacting protein family member A5)
- DMTF1 (cyclin D binding myb like transcription factor 1)
- ASIC3 (acid sensing ion channel subunit 3)
- LMBR1L (limb development membrane protein 1 like)
- ZNF266 (zinc finger protein 266)
- ZNF875 (zinc finger protein 875)
- INPP5E (inositol polyphosphate-5-phosphatase E)
- FAM222B (family with sequence similarity 222 member B)
- PRR22 (proline rich 22)
- TBC1D3F (TBC1 domain family member 3F)
- TBC1D3D (TBC1 domain family member 3D)
- MSH5-SAPCD1 (MSH5-SAPCD1 readthrough (NMD candidate))
- TBC1D3 (TBC1 domain family member 3)
- DPH7 (diphthamide biosynthesis 7)
- GDPD4 (glycerophosphodiester phosphodiesterase domain containing 4)
- YJU2B (YJU2 splicing factor homolog B)
- HYAL4 (hyaluronidase 4)
- STK36 (serine/threonine kinase 36)
- CHKB-CPT1B (CHKB-CPT1B readthrough (NMD candidate))
- PILRB (paired immunoglobin like type 2 receptor beta)
- TBC1D3I (TBC1 domain family member 3I)
- ZNF273 (zinc finger protein 273)

Gene set: LINC02604
